# response to silver ion

Organism: Mus musculus
Source: Gene Ontology annotations
Aspect: biological process
Evidence codes: IMP mutant phenotype

Any process that results in a change in state or activity of a cell or an organism (in terms of movement, secretion, enzyme production, gene expression, etc.) as a result of a silver ion stimulus.

Genes annotated directly (1):
- Tcirg1 (T cell, immune regulator 1, ATPase, H+ transporting, lysosomal V0 protein A3): acts upstream of or within, IMP PMID:15294947

Identifier: GO:0010272
Parent terms: is a response to metal ion
